# phosphorylation

Organism: Candidozyma auris
Source: Gene Ontology annotations
Aspect: biological process
Evidence codes: IEA electronic annotation

The process of introducing a phosphate group into a molecule, usually with the formation of a phosphoric ester, a phosphoric anhydride or a phosphoric amide.

Genes annotated directly: acts upstream of or within, IEA (6):
- B9J08_000847
- B9J08_001959
- B9J08_002150
- CJI97_000865
- CJI97_001631
- CJI97_002144

Further genes annotated to more specific terms (194):
B9J08_005433, CJI97_003451, CJI97_002847, CJI97_003064, B9J08_005412, B9J08_003736, B9J08_002634, CJI97_003809, CJI97_000551, B9J08_001348, B9J08_003792, CJI97_003527, CJI97_005617, B9J08_003132, CJI97_002040, CJI97_002244, CJI97_002964, CJI97_004179, CJI97_000458, ELM1, B9J08_005396, B9J08_004639, CJI97_003430, CJI97_003204, B9J08_000340,
CJI97_005086, CJI97_002251, CJI97_002884, B9J08_000028, CJI97_002041, CJI97_002030, CJI97_005632, CJI97_003677, B9J08_004923, B9J08_002896, CJI97_001475, CJI97_001989, CJI97_004101, CJI97_003995, B9J08_003441, CJI97_000598, B9J08_003726, CJI97_005641, CJI97_004667, B9J08_000103, CJI97_005413, B9J08_001824, CJI97_002572, B9J08_000822, B9J08_004522,
CJI97_000108, CJI97_001111, B9J08_005249, CJI97_000899, CJI97_004930, B9J08_002993, CJI97_002952, B9J08_004652, TPK2, B9J08_005331, CJI97_000754, CJI97_002687, CJI97_000286, CJI97_000173, B9J08_000288, CJI97_002999, B9J08_004675, B9J08_001911, CJI97_005158, B9J08_002445, B9J08_004029, CJI97_003810, CJI97_001003, CJI97_005640, CJI97_005364,
CJI97_004205, CJI97_002387, CJI97_000292, B9J08_004369, CJI97_002089, CJI97_003018, B9J08_000524, B9J08_001726, CJI97_000526, B9J08_003920, B9J08_003376, CJI97_002843, CJI97_003895, CJI97_004971, CJI97_000340, B9J08_004116, CJI97_000730, B9J08_002829, CJI97_003996, B9J08_000729, B9J08_003822, MKC1, B9J08_002496, CJI97_003515, B9J08_001619,
CJI97_003013, CJI97_004813, CJI97_005060, CJI97_000289, CJI97_005464, B9J08_000291, B9J08_002053, CJI97_005096, CJI97_005495, CJI97_002970, B9J08_000290, B9J08_001131, CJI97_001256, CJI97_002905, CJI97_000509, B9J08_003424, B9J08_003732, B9J08_002945, B9J08_002487, CJI97_002734, CJI97_005414, CJI97_005298, B9J08_003735, B9J08_000458, CJI97_003864,
B9J08_004977, B9J08_004336, B9J08_000881, CJI97_004777, CJI97_002665, CJI97_004432, CJI97_000554, CJI97_000432, B9J08_002940, CJI97_004800, CJI97_003800, B9J08_000753, B9J08_001611, B9J08_005330, CJI97_002485, B9J08_004142, RAD53, CJI97_000035, B9J08_000285, CJI97_001548, CJI97_004403, B9J08_002060, CJI97_003431, B9J08_005216, CJI97_005479,
CJI97_005331, CJI97_000736, CJI97_003048, B9J08_005567, CJI97_003356, CJI97_003902, B9J08_004406, CJI97_004399, B9J08_004340, B9J08_001493, B9J08_004028, CJI97_001200, B9J08_003356, B9J08_005280, CJI97_003806, B9J08_000735, B9J08_003355, CJI97_003994, CJI97_000291, TPK1, CJI97_003499, B9J08_004785, B9J08_000552, CJI97_000840, B9J08_000432,
CJI97_002636, CJI97_005516, CJI97_005007, B9J08_000596, B9J08_003604, B9J08_005381, B9J08_002497, CJI97_001691, B9J08_002544, B9J08_000549, B9J08_002977, B9J08_003281, B9J08_000508, B9J08_005073, B9J08_002611, B9J08_002792, B9J08_000171, B9J08_005003, CJI97_001699

Identifier: GO:0016310
Parent terms: is a phosphate-containing compound metabolic process
Child terms with annotated genes: protein phosphorylation (194)
